GO term: angiostatin binding
Species: Homo sapiens
Database: Gene Ontology annotations
Description: Binding to angiostatin, a proteolytic product of plasminogen or plasmin containing at least one intact kringle domain, and which is an inhibitor of angiogenesis.
Identifier: GO:0043532
Parent terms: is a protein binding
Aspect: molecular function
Evidence codes: IDA direct assay; IPI physical interaction

Genes annotated directly (4):
- ATP5IF1 (ATP synthase inhibitory factor subunit 1): enables, IDA PMID:15528193
- ATP5F1A (ATP synthase F1 subunit alpha): enables, IPI with PLG PMID:21106936
- AMOT (angiomotin): enables, IDA PMID:11257124; IDA PMID:16043488
- ATP5F1B (ATP synthase F1 subunit beta): enables, IPI with PLG PMID:21106936
